# LINC02629

Organism: Homo sapiens
Source: Enrichr library lncHUB lncRNA Co-Expression
Set type: genes whose expression correlates most with the named gene across public RNA-seq samples
Resource: https://amp.pharm.mssm.edu/lnchub/

Genes (100):
- CLASP1 (cytoplasmic linker associated protein 1)
- KRT17 (keratin 17)
- GAGE12F (G antigen 12F)
- PNMA5 (PNMA family member 5)
- PEAR1 (platelet endothelial aggregation receptor 1)
- TBX1 (T-box transcription factor 1)
- GJB6 (gap junction protein beta 6)
- ARL15 (ARF like GTPase 15)
- ZBED5 (zinc finger BED-type containing 5)
- TP53TG3E (TP53 target 3 family member E)
- VRK1 (VRK serine/threonine kinase 1)
- SOHLH2 (spermatogenesis and oogenesis specific basic helix-loop-helix 2)
- EIF2S1 (eukaryotic translation initiation factor 2 subunit alpha)
- PRPF4 (pre-mRNA splicing tri-snRNP complex factor PRPF4)
- SAP25 (Sin3A associated protein 25)
- TSBP1 (testis expressed basic protein 1)
- GAGE13 (G antigen 13)
- GPR161 (G protein-coupled receptor 161)
- RTP1 (receptor transporter protein 1)
- MCM4 (minichromosome maintenance complex component 4)
- IRX2 (iroquois homeobox 2)
- ZAN (zonadhesin)
- TMEM177 (transmembrane protein 177)
- FZD8 (frizzled class receptor 8)
- GAGE12G (G antigen 12G)
- GRM1 (glutamate metabotropic receptor 1)
- DDX18 (DEAD-box helicase 18)
- FBN3 (fibrillin 3)
- CLDN20 (claudin 20)
- PAPOLA (poly(A) polymerase alpha)
- LINC02203 (long independently transcribed non-coding RNA 2203)
- MED6 (mediator complex subunit 6)
- PNMA6E (PNMA family member 6E)
- FZD6 (frizzled class receptor 6)
- TPTE (transmembrane phosphatase with tensin homology)
- CCNK (cyclin K)
- XPA (XPA, DNA damage recognition and repair factor)
- SEPTIN10 (septin 10)
- GOLGA6L7 (golgin A6 family like 7)
- BOK (BCL2 family apoptosis regulator BOK)
- ESS2 (ess-2 spliceosome associated protein)
- COL11A1 (collagen type XI alpha 1 chain)
- MEN1 (menin 1)
- GAGE12C (G antigen 12C)
- UBE2V2 (ubiquitin conjugating enzyme E2 V2)
- RNF168 (ring finger protein 168)
- PCDH8 (protocadherin 8)
- GAGE1 (G antigen 1)
- GAGE12B (G antigen 12B)
- IGSF9 (immunoglobulin superfamily member 9)
- SNAI2 (snail family transcriptional repressor 2)
- SSX4B (SSX family member 4B)
- SLC26A5 (solute carrier family 26 member 5)
- GAGE2E (G antigen 2E)
- KANTR (KANTR integral membrane protein)
- PTPN4 (protein tyrosine phosphatase non-receptor type 4)
- TP53TG3B (TP53 target 3B)
- LMX1A (LIM homeobox transcription factor 1 alpha)
- SLC25A1 (solute carrier family 25 member 1)
- FZD7 (frizzled class receptor 7)
- MEIOB (meiosis specific with OB-fold)
- CCDC87 (coiled-coil domain containing 87)
- PRR20G (proline rich 20G)
- GNB1L (G protein subunit beta 1 like)
- RALB (RAS like proto-oncogene B)
- RBM46 (RNA binding motif protein 46)
- TUFT1 (tuftelin 1)
- TP53TG3 (TP53 target 3)
- HHIP (hedgehog interacting protein)
- RTL10 (retrotransposon Gag like 10)
- PIP5KL1 (phosphatidylinositol-4-phosphate 5-kinase like 1)
- OR4N4 (olfactory receptor family 4 subfamily N member 4)
- TMEM185B (transmembrane protein 185B)
- PRCC (proline rich mitotic checkpoint control factor)
- MCC (MCC regulator of Wnt signaling pathway)
- SSX4 (SSX family member 4)
- IMPG2 (interphotoreceptor matrix proteoglycan 2)
- GAGE12E (G antigen 12E)
- ZDHHC8 (zDHHC palmitoyltransferase 8)
- COL27A1 (collagen type XXVII alpha 1 chain)
- LHX2 (LIM homeobox 2)
- USP31 (ubiquitin specific peptidase 31)
- TP53TG3C (TP53 target 3C)
- C2orf76 (chromosome 2 open reading frame 76)
- COL21A1 (collagen type XXI alpha 1 chain)
- CCDC85C (coiled-coil domain containing 85C)
- RNF183 (ring finger protein 183)
- TP53TG3F (TP53 target 3 family member F)
- ATP6V1D (ATPase H+ transporting V1 subunit D)
- CCDC169-SOHLH2 (CCDC169-SOHLH2 readthrough)
- PTCH2 (patched 2)
- BPIFC (BPI fold containing family C)
- NIFK (nucleolar protein interacting with the FHA domain of MKI67)
- GAGE10 (G antigen 10)
- GAGE12J (G antigen 12J)
- GLRX5 (glutaredoxin 5)
- GLI2 (GLI family zinc finger 2)
- TP53TG3D (TP53 target 3D)
- CRKL (CRK like proto-oncogene, adaptor protein)
- ZBTB33 (zinc finger and BTB domain containing 33)
